Compound: PD086085
Species: Homo sapiens
Database: Probes & Drugs

Targets (14):
- PRKACA (protein kinase cAMP-activated catalytic subunit alpha): biochemical pActivity 8.41
- PRKACB (protein kinase cAMP-activated catalytic subunit beta): biochemical pActivity 8.41
- PRKACG (protein kinase cAMP-activated catalytic subunit gamma): biochemical pActivity 8.41
- PRKCA (protein kinase C alpha): biochemical pActivity 6.19
- PRKCB (protein kinase C beta): biochemical pActivity 6.14
- PRKCD (protein kinase C delta): biochemical pActivity 6.19
- PRKCE (protein kinase C epsilon): biochemical pActivity 6.19
- PRKCG (protein kinase C gamma): biochemical pActivity 6.19
- PRKCH (protein kinase C eta): biochemical pActivity 6.19
- PRKCI (protein kinase C iota): biochemical pActivity 6.19
- PRKCQ (protein kinase C theta): biochemical pActivity 6.19
- PRKCZ (protein kinase C zeta): biochemical pActivity 6.19
- PRKD1 (protein kinase D1): biochemical pActivity 6.19
- PRKD3 (protein kinase D3): biochemical pActivity 6.19
